# positive regulation of alpha-beta T cell proliferation

Organism: Rattus norvegicus
Source: Gene Ontology annotations
Aspect: biological process
Evidence codes: IEA electronic annotation; ISO sequence orthology; ISS sequence or structural similarity

Any process that activates or increases the frequency, rate or extent of alpha-beta T cell proliferation.

Genes annotated directly (2):
- Tnfsf4 (TNF superfamily member 4): involved in, IEA; ISO
- Ccr2 (C-C motif chemokine receptor 2): involved in, ISS; ISO

Genes annotated directly: acts upstream of or within, ISO (9):
Cd24 Cd3e Zap70 Cd28 Ptprc Cd80 Syk Ripk2 Blm

Further genes annotated to more specific terms (16):
Cd55, Cd81, Il12a, Il12b, Il12rb1, Il12rb2, Il18, Il23a, Irgm, Lgals5, Ptpn22, Rasal3, RT1-A2, RT1-CE16, Tgfbr2, Xcl1

Identifier: GO:0046641
Synonyms: positive regulation of alpha-beta T lymphocyte proliferation; positive regulation of alpha-beta T-cell proliferation; positive regulation of alpha-beta T-lymphocyte proliferation; up regulation of alpha-beta T cell proliferation; up-regulation of alpha-beta T cell proliferation; upregulation of alpha-beta T cell proliferation
Parent terms: is a positive regulation of T cell proliferation; is a positive regulation of alpha-beta T cell activation; is a regulation of alpha-beta T cell proliferation
Regulates: positively regulates alpha-beta T cell proliferation
Child terms with annotated genes: positive regulation of NK T cell proliferation (7); positive regulation of CD4-positive, alpha-beta T cell proliferation (6); positive regulation of CD8-positive, alpha-beta T cell proliferation (4)
